# Immunodeficiency with hyper IgM type 3

Organism: Homo sapiens
Source: Enrichr library Rare Diseases AutoRIF Gene Lists
Set type: genes associated with a disease
Resource: https://amp.pharm.mssm.edu/geneshot/

Genes (34):
AICDA, BTK, C3, CD19, CD2, CD27, CD34, CD4, CD40, CD40LG, CD5, CD69, CD80, CD86, CRP, DCLRE1C, DOCK8, ERG, HLA-A, HLA-B, HLA-DRB1, IKBKB, IKBKG, IL10, IL2,
IL6, KIT, PSMG2, RPE, SRI, STAT3, TLR7, TNF, UNG
